# MDA-MB-231

Organism: Homo sapiens
Source: Harmonizome dataset GDSC Cell Line Gene Expression Profiles
Set type: cell line
Association: gene-cell line associations by differential expression of gene across cell lines
Measurement: gene expression by microarray

High expression (69):
- CRTAM (cytotoxic and regulatory T cell molecule)
- ADGRF5 (adhesion G protein-coupled receptor F5)
- CSF1 (colony stimulating factor 1)
- CSF2 (colony stimulating factor 2)
- ANKRD1 (ankyrin repeat domain 1)
- ATP10D (ATPase phospholipid transporting 10D (putative))
- SRPK1 (SRSF protein kinase 1)
- CPD (carboxypeptidase D)
- BTD (biotinidase)
- OGFRL1 (opioid growth factor receptor like 1)
- MORC4 (MORC family CW-type zinc finger 4)
- INSL6 (insulin like 6)
- COL8A1 (collagen type VIII alpha 1 chain)
- CLDND1 (claudin domain containing 1)
- NME7 (NME/NM23 family member 7)
- CST4 (cystatin S)
- CTBS (chitobiase)
- UBR2 (ubiquitin protein ligase E3 component n-recognin 2)
- CST2 (cystatin SA)
- SRF (serum response factor)
- CDC42EP2 (CDC42 effector protein 2)
- CD58 (CD58 molecule)
- CSF2RA (colony stimulating factor 2 receptor subunit alpha)
- CST1 (cystatin SN)
- KIFBP (kinesin family binding protein)
- DNMBP (dynamin binding protein)
- TGFB2 (transforming growth factor beta 2)
- ACO1 (aconitase 1)
- FUT8 (fucosyltransferase 8)
- DOCK9 (dedicator of cytokinesis 9)
- SLC6A1 (solute carrier family 6 member 1)
- SPINK4 (serine peptidase inhibitor Kazal type 4)
- MAPK14 (mitogen-activated protein kinase 14)
- PTPRM (protein tyrosine phosphatase receptor type M)
- SLC6A7 (solute carrier family 6 member 7)
- C2 (complement C2)
- RRAGB (Ras related GTP binding B)
- TBC1D12 (TBC1 domain family member 12)
- SLC25A24 (solute carrier family 25 member 24)
- LILRB5 (leukocyte immunoglobulin like receptor B5)
- MEGF9 (multiple EGF like domains 9)
- KLF15 (KLF transcription factor 15)
- PLP2 (proteolipid protein 2)
- TCEAL1 (transcription elongation factor A like 1)
- RNF8 (ring finger protein 8)
- WDR1 (WD repeat domain 1)
- SLC31A2 (solute carrier family 31 member 2)
- ALDH1B1 (aldehyde dehydrogenase 1 family member B1)
- ZNF202 (zinc finger protein 202)
- CFP (complement factor properdin)
- CDC27 (cell division cycle 27)
- TTC12 (tetratricopeptide repeat domain 12)
- ARHGEF12 (Rho guanine nucleotide exchange factor 12)
- EVI5 (ecotropic viral integration site 5)
- DOT1L (DOT1 like histone lysine methyltransferase)
- NABP1 (nucleic acid binding protein 1)
- SLC5A7 (solute carrier family 5 member 7)
- STT3A (STT3 oligosaccharyltransferase complex catalytic subunit A)
- NECTIN3 (nectin cell adhesion molecule 3)
- ADAM8 (ADAM metallopeptidase domain 8)
- NPAS2 (neuronal PAS domain protein 2)
- KCNA10 (potassium voltage-gated channel subfamily A member 10)
- GSC2 (goosecoid homeobox 2)
- DNAJB6 (DnaJ heat shock protein family (Hsp40) member B6)
- FLNB (filamin B)
- COL13A1 (collagen type XIII alpha 1 chain)
- HYI (hydroxypyruvate isomerase (putative))
- LDLR (low density lipoprotein receptor)
- STK16 (serine/threonine kinase 16)

Low expression (153):
SLC19A1, MYO19, RNF126P1, ALPG, CPT2, MPPE1, MYCL, GAS2, GREM2, LIMK2, HOXC8, SNAPC3, IFT122, ASRGL1, TCHH, ESS2, DDX17, NAA10, HOXA6, FLRT3, RMND5B, RCL1, NF2, RAP1GAP, CORT,
ING4, FABP3, KRT17, SLC35F5, IL22, TP53TG1, TSNAXIP1, PHEX, H3C4, INPP5B, ARID3A, ONECUT1, IL2, H2AC8, ID2, CRELD2, BRF2, ESR1, DDX23, SMARCB1, MC1R, REN, HCN4, RNF121, TXNL4B,
ARSA, POLH, CYP27B1, SBSPON, TMSB15A, CHD4, PRUNE1, HTR3A, TMEM47, PREPL, DMXL1, GUCY1A1, DEPTOR, C3AR1, CD2BP2, MBL1P, ARHGEF16, TAGLN3, APOL2, FGFR3, KIF22, RIPPLY3, KRT20, LILRA1, ROCK1,
MRPS11, DEFA6, SGCD, NAG18, H2AC15, IGHD, HOXD11, RPL37A, CD226, PLCB4, GPR65, TKFC, SLC16A1, DCSTAMP, L2HGDH, ITFG2, NFATC4, MBD4, BTBD7, TASP1, SP4, ABCB8, SIRPG, RNPS1, ADAM20,
CNOT2, KLHL9, ITGA4, PAPOLB, CIAPIN1, ZNF442, KCNMA1, IDH2, ZMYM2, SLC7A4, MAP1A, ZNF750, SLC25A30, ZNF207, KLHL11, THOC5, NDUFAB1, SNRPD3, TAF1C, LOC81691, NR5A2, GOT2, SLC17A4, ANKRD13C-DT, DDI2,
NFATC2IP, GJA10, MSX1, GABARAPL3, ITGA8, MYCN, FLT4, MAPK7, HR, GON4L, GPR19, RUNX3, KCNMB4, RNF17, RNF20, GLS2, KCNG1, USP18, SYNC, KLRF1, PKLR, SLIT3, HIRIP3, CES1, CALML3,
CD27, ZNF286A, FOCAD
